Organism: Rattus norvegicus
Source: Reactome, Enrichment Map gene sets
Note: members projected from human orthologs

Genes (6):
- Ncoa1 (nuclear receptor coactivator 1)
- Ncor2 (nuclear receptor co-repressor 2)
- Nr1h2 (nuclear receptor subfamily 1, group H, member 2)
- Nr1h3 (nuclear receptor subfamily 1, group H, member 3)
- Rxra (retinoid X receptor alpha)
- Rxrb (retinoid X receptor beta)

Pathway: LXRs regulate gene expression to control bile acid homeostasis
Identifier: 10186989
